type 4 melanocortin receptor binding
Gallus gallus, Gene Ontology annotations

Binding to a type 4 melanocortin receptor.

Identifier: GO:0031782
Parent terms: is a melanocortin receptor binding
Aspect: molecular function
Evidence codes: IEA electronic annotation

Genes annotated directly (2):
- ASIP (agouti signaling protein): enables, IEA
- POMC (proopiomelanocortin): enables, IEA
